Organism: Rattus norvegicus
Source: Alliance of Genome Resources disease annotations
Evidence codes: IEA electronic annotation

Associated genes (8):
- Rpl35a (ribosomal protein L35A): implicated via orthology, IEA based on RPL35A (Hsa)
- Rpl35a-ps6 (ribosomal protein L35A, pseudogene 6): implicated via orthology, IEA based on RPL35A (Hsa)
- Rpl35a-ps8 (ribosomal protein L35A, pseudogene 8): implicated via orthology, IEA based on RPL35A (Hsa)
- Rpl35al3 (ribosomal protein L35A like 3): implicated via orthology, IEA based on RPL35A (Hsa)
- Rpl35al5 (ribosomal protein L35A like 5): implicated via orthology, IEA based on RPL35A (Hsa)
- Rpl35al6 (ribosomal protein L35A like 6): implicated via orthology, IEA based on RPL35A (Hsa)
- Rpl35al7 (ribosomal protein L35A like 7): implicated via orthology, IEA based on RPL35A (Hsa)
- Rpl35al8 (ribosomal protein L35A like 8): implicated via orthology, IEA based on RPL35A (Hsa)

Disease: Diamond-Blackfan anemia 5
A Diamond-Blackfan anemia that has material basis in heterozygous mutation in the RPL35A gene on chromosome 3q29.
Identifier: DOID:0111883
Synonyms: DBA5; RPL35A-RELATED CONDITION; RPL35A-related Diamond-Blackfan anemia
Parent terms: is a autosomal dominant disease; is a Diamond-Blackfan anemia
